Ebola virus - Mayinga, Zaire, 1976: curated Gene Ontology annotations
Source: UniProt-GOA
Evidence codes: EXP inferred from experiment; IDA direct assay; IEP expression pattern; IMP mutant phenotype; IPI physical interaction; ISS sequence or structural similarity

extracellular region (cellular component, GO:0005576)
- GP (Super small secreted glycoprotein): located in, EXP PMID:15103332; located in, EXP PMID:25412102; located in, EXP PMID:30085081

host cell cytoplasm (cellular component, GO:0030430)
- GP: part of, IDA PMID:20202662
- L (RNA-directed RNA polymerase L): located in, EXP PMID:23582637; located in, EXP PMID:28991917
- NP (Nucleoprotein): located in, EXP PMID:32528005; located in, EXP PMID:28794491; located in, EXP PMID:29290611
- VP40 (Matrix protein VP40): located in, EXP PMID:21987757
- VP35 (Polymerase cofactor VP35): located in, EXP PMID:23493393; located in, EXP PMID:28679761
- VP30 (Transcriptional activator VP30): located in, EXP PMID:28915404; located in, EXP PMID:27755595

host cell endomembrane system (cellular component, GO:0033645)
- VP40: located in, ISS

host cell endoplasmic reticulum (cellular component, GO:0044165)
- GP: part of, IMP PMID:21223600

host cell late endosome membrane (cellular component, GO:0044185)
- VP40: located in, ISS

host cell membrane (cellular component, GO:0033644)
- VP40: part of, IDA PMID:11333902; part of, IMP PMID:23297401

host cell plasma membrane (cellular component, GO:0020002)
- VP40: located in, EXP PMID:28768865; located in, EXP PMID:26753796; located in, EXP PMID:21987757
- VP24 (Membrane-associated protein VP24): part of, IDA PMID:12525613

membrane raft (cellular component, GO:0045121)
- GP: part of, IDA PMID:11877482
- VP40: part of, IDA PMID:14673115

ribonucleoprotein complex (cellular component, GO:1990904)
- VP30: part of, IMP PMID:17567691

viral nucleocapsid (cellular component, GO:0019013)
- NP: part of, IDA PMID:12191476; part of, IDA PMID:23062147
- VP35: part of, IDA PMID:12191476

virion membrane (cellular component, GO:0055036)
- VP40: located in, ISS

GTPase activity (molecular function, GO:0003924)
- L: enables, ISS

RNA polymerase activity (molecular function, GO:0097747)
- L: enables, IEP PMID:25297996

identical protein binding (molecular function, GO:0042802)
- GP: enables, IPI with UniProtKB:Q05320 PMID:26917592
- VP40: enables, IPI with UniProtKB:Q05128 PMID:10864502; enables, IPI with UniProtKB:Q05128 PMID:12679020
- VP30: enables, IPI with UniProtKB:Q05323 PMID:17567691

lipid binding (molecular function, GO:0008289)
- GP: enables, IDA (has input ChEBI:8984) PMID:17545161; enables, EXP (has input ChEBI:8984) PMID:17545161; enables, EXP PMID:17545161

molecular sequestering activity (molecular function, GO:0140313)
- VP35: enables, EXP PMID:25865894; enables, IPI with UniProtKB:P18272 PMID:25865894

protein binding (molecular function, GO:0005515)
- NP: enables, IPI with UniProtKB:Q05127 PMID:21987769; enables, IPI with UniProtKB:Q05127 PMID:23870315; enables, IPI with UniProtKB:Q96CW1 PMID:37100772
- VP40: enables, IPI with UniProtKB:Q9HAU4 PMID:33673144
- VP24: enables, IPI with UniProtKB:O60684 PMID:22810585; enables, IPI with UniProtKB:O60684 PMID:25158218; enables, IPI with UniProtKB:P20700 PMID:25158218
- VP35: enables, IPI with UniProtKB:Q14164 PMID:19153231; enables, IPI with UniProtKB:Q9UHD2 PMID:19153231; enables, IPI with UniProtKB:P18272 PMID:21987769

single-stranded RNA binding (molecular function, GO:0003727)
- VP30: enables, IMP PMID:17567691

zinc ion binding (molecular function, GO:0008270)
- VP30: enables, IDA PMID:17567691

intracellular transport of virus (biological process, GO:0075733)
- VP40: involved in, IMP PMID:23297401

negative regulation of gene expression (biological process, GO:0010629)
- VP35: involved in, IDA PMID:12829834

negative regulation of miRNA-mediated gene silencing (biological process, GO:0060965)
- VP35: involved in, IDA PMID:22238300

negative stranded viral RNA replication (biological process, GO:0039689)
- L: involved in, IDA PMID:9971816

negative stranded viral RNA transcription (biological process, GO:0039697)
- L: involved in, IDA PMID:9971816

positive regulation of protein sumoylation (biological process, GO:0033235)
- VP35: involved in, IMP PMID:19557165

positive regulation of viral transcription (biological process, GO:0050434)
- VP30: involved in, IDA PMID:9971816

symbiont entry into host cell (biological process, GO:0046718)
- GP: involved in, IMP PMID:20202662; involved in, IDA PMID:17545161; involved in, EXP PMID:17545161

symbiont-mediated killing of host cell (biological process, GO:0001907)
- GP: involved in, EXP PMID:28542576; involved in, EXP PMID:15051379

symbiont-mediated perturbation of host cell cycle progression (biological process, GO:0044071)
- VP40: involved in, EXP PMID:30169850

symbiont-mediated suppression of host PKR/eIFalpha signaling (biological process, GO:0039580)
- VP35: involved in, EXP PMID:22238300

symbiont-mediated suppression of host RNAi-mediated antiviral immune response (biological process, GO:0140533)
- VP40: involved in, IMP PMID:21228243
- VP35: involved in, IDA PMID:22238300; involved in, IMP PMID:21228243
- VP30: involved in, IMP PMID:21228243

symbiont-mediated suppression of host antigen processing and presentation of peptide antigen via MHC class II (biological process, GO:0039505)
- VP35: involved in, IMP PMID:19828757

symbiont-mediated suppression of host immune response (biological process, GO:0052562)
- VP35: involved in, IDA PMID:19828757

symbiont-mediated suppression of host innate immune response (biological process, GO:0052170)
- VP35: involved in, IDA PMID:12829834

symbiont-mediated suppression of host type I interferon-mediated signaling pathway (biological process, GO:0039502)
- VP35: involved in, IMP PMID:16698997

viral budding (biological process, GO:0046755)
- VP40: involved in, IMP PMID:16837071

viral budding from plasma membrane (biological process, GO:0046761)
- GP: involved in, IDA PMID:11877482
- VP40: involved in, IMP PMID:11333902; involved in, IDA PMID:23663837
- VP24: involved in, IDA PMID:12525613

viral genome replication (biological process, GO:0019079)
- VP35: involved in, IDA PMID:25865894

viral transcription (biological process, GO:0019083)
- VP35: involved in, IDA PMID:25865894
